Organism: Sus scrofa
Source: Gene Ontology annotations
Aspect: cellular component
Evidence codes: IBA biological aspect of ancestor; IEA electronic annotation

Genes annotated directly (4):
- TARBP2 (TARBP2 subunit of RISC loading complex): part of, IEA; IBA
- DHX9 (DExH-box helicase 9): part of, IEA
- PRKRA (protein activator of interferon induced protein kinase EIF2AK2): part of, IBA; IEA
- DICER1 (dicer 1, ribonuclease III): part of, IBA; IEA

GO term: RISC-loading complex
A trimeric protein complex required for the formation of a mature RNA-induced silencing complex (RISC). In humans the complex is composed of the endonuclease Dicer (DICER1), TRBP (TARBP2) and the Argonaute protein Ago2 (EIF2C2/AGO2). Within the complex, Dicer and TRBP are required to process precursor miRNAs (pre-miRNAs) to mature miRNAs and then load them onto Ago2. Ago2 bound to the mature miRNA constitutes the minimal RISC and may subsequently dissociate from Dicer and TRBP. This complex has endoribonuclease activity.
Identifier: GO:0070578
Synonyms: microRNA loading complex; miRLC
Parent terms: is a endoribonuclease complex
